microRNA set: positive regulation of protein localization (GO:1903829)
Species: Mus musculus
Database: miEAA, GO Annotations indirect mature

microRNAs (39):
- mmu-miR-30e-5p
- mmu-miR-350-3p
- mmu-miR-7b-5p
- mmu-miR-9-5p
- mmu-miR-362-5p
- mmu-miR-291b-3p
- mmu-miR-384-3p
- mmu-miR-344d-3p
- mmu-miR-3960
- mmu-miR-101b-3p
- mmu-miR-3106-5p
- mmu-miR-144-3p
- mmu-miR-669f-3p
- mmu-miR-875-5p
- mmu-miR-132-3p
- mmu-miR-451a
- mmu-miR-340-5p
- mmu-miR-15a-5p
- mmu-miR-203-3p
- mmu-miR-344e-3p
- mmu-miR-425-5p
- mmu-miR-301b-3p
- mmu-miR-24-3p
- mmu-miR-17-5p
- mmu-miR-546
- mmu-miR-129-5p
- mmu-miR-34b-5p
- mmu-miR-410-3p
- mmu-miR-1195
- mmu-miR-5101
- mmu-miR-136-5p
- mmu-miR-335-3p
- mmu-miR-1199-5p
- mmu-miR-3089-5p
- mmu-miR-149-5p
- mmu-miR-124-3p
- mmu-miR-26a-5p
- mmu-miR-335-5p
- mmu-miR-181a-5p
